negative regulation of low-density lipoprotein particle clearance
Mus musculus, Gene Ontology annotations

Any process that decreases the rate, frequency or extent of low-density lipoprotein particle clearance. Low-density lipoprotein particle clearance is the process in which a low-density lipoprotein particle is removed from the blood via receptor-mediated endocytosis and its constituent parts degraded.

Identifier: GO:0010989
Parent terms: is a negative regulation of lipoprotein particle clearance; is a regulation of low-density lipoprotein particle clearance
Regulates: negatively regulates low-density lipoprotein particle clearance
Aspect: biological process
Evidence codes: IBA biological aspect of ancestor; IDA direct assay; IEA electronic annotation; IMP mutant phenotype; ISO sequence orthology; ISS sequence or structural similarity

Genes annotated directly (10):
- Abcc8 (ATP-binding cassette, sub-family C member 8): involved in, ISO
- Apoc3 (apolipoprotein C-III): involved in, IBA; ISO
- Csk (c-src tyrosine kinase): involved in, ISO; IEA
- Il19 (interleukin 19): involved in, IMP (occurs in vascular associated smooth muscle cell) PMID:28257760
- Itgav (integrin alpha V): acts upstream of or within, ISS; ISO
- Itgb3 (integrin beta 3): acts upstream of or within, ISO
- Khsrp (KH-type splicing regulatory protein): involved in, ISO
- Ldlr (low density lipoprotein receptor): involved in, IEA; ISO
- Mylip (myosin regulatory light chain interacting protein): involved in, IDA PMID:19520913
- Pcsk9 (proprotein convertase subtilisin/kexin type 9): involved in, IEA; ISO
